Corylus americana: curated Gene Ontology annotations
Source: UniProt-GOA
Evidence codes: IDA direct assay; ISS sequence or structural similarity

triglyceride biosynthetic process (biological process, GO:0019432)
- DGAT1 (Diacylglycerol O-acyltransferase 1): involved in, IDA PMID:27208257

endoplasmic reticulum membrane (cellular component, GO:0005789)
- DGAT1: located in, ISS

diacylglycerol O-acyltransferase activity (molecular function, GO:0004144)
- DGAT1: enables, IDA PMID:27208257
